Gene set: metatarsal bone
Species: Homo sapiens
Database: Harmonizome dataset TISSUES Text-mining Tissue Protein Expression Evidence Scores
Description: Any of the five bones extending from the tarsus to the phalanges of the toes, being numbered in the same sequence from the most medial to the most lateral. (BRENDA Tissue and Enzyme Source Ontology, BTO_0002347)
Set type: tissue
Association: protein-tissue associations from automated text-mining of biomedical literature
Measurement: association by text-mining

Genes (148):
- HOXD13 (homeobox D13)
- IHH (Indian hedgehog signaling molecule)
- PTH (parathyroid hormone)
- MT4 (metallothionein 4)
- TOE1 (target of EGR1, exonuclease)
- AMIGO2 (adhesion molecule with Ig like domain 2)
- ZFYVE16 (zinc finger FYVE-type containing 16)
- MAU2 (MAU2 sister chromatid cohesion factor)
- COL2A1 (collagen type II alpha 1 chain)
- ZNF407 (zinc finger protein 407)
- PTHLH (parathyroid hormone like hormone)
- ALPG (alkaline phosphatase, germ cell)
- ALPL (alkaline phosphatase, biomineralization associated)
- ALPP (alkaline phosphatase, placental)
- DNAJC15 (DnaJ heat shock protein family (Hsp40) member C15)
- BCS1L (BCS1 ubiquinol-cytochrome c reductase complex chaperone)
- BMP2 (bone morphogenetic protein 2)
- ANKLE1 (ankyrin repeat and LEM domain containing 1)
- IGF1 (insulin like growth factor 1)
- FAM120A (family with sequence similarity 120 member A)
- ACP3 (acid phosphatase 3)
- TRAPPC9 (trafficking protein particle complex subunit 9)
- BGLAP (bone gamma-carboxyglutamate protein)
- BMP7 (bone morphogenetic protein 7)
- CANT1 (calcium activated nucleotidase 1)
- SOX6 (SRY-box transcription factor 6)
- KLHL27 (kelch like family member 27)
- SOX9 (SRY-box transcription factor 9)
- DSEL (dermatan sulfate epimerase like)
- GDF5 (growth differentiation factor 5)
- MT1A (metallothionein 1A)
- ECM1 (extracellular matrix protein 1)
- HOXA13 (homeobox A13)
- SLC20A2 (solute carrier family 20 member 2)
- NSDHL (NAD(P) dependent 3-beta-hydroxysteroid dehydrogenase NSDHL)
- REEP1 (receptor accessory protein 1)
- EGFL6 (EGF like domain multiple 6)
- MIPEP (mitochondrial intermediate peptidase)
- BCKDHA (branched chain keto acid dehydrogenase E1 subunit alpha)
- SLC20A1 (solute carrier family 20 member 1)
- MMP13 (matrix metallopeptidase 13)
- NIPA1 (NIPA magnesium transporter 1)
- CKAP2 (cytoskeleton associated protein 2)
- NOG (noggin)
- ACAN (aggrecan)
- FGFR3 (fibroblast growth factor receptor 3)
- ACVR1 (activin A receptor type 1)
- G6PD (glucose-6-phosphate dehydrogenase)
- NOTCH1 (notch receptor 1)
- SOX5 (SRY-box transcription factor 5)
- FGF18 (fibroblast growth factor 18)
- SHH (sonic hedgehog signaling molecule)
- COL10A1 (collagen type X alpha 1 chain)
- LMBR1 (limb development membrane protein 1)
- CSRP2 (cysteine and glycine rich protein 2)
- GPR176 (G protein-coupled receptor 176)
- CALCR (calcitonin receptor)
- LTBP4 (latent transforming growth factor beta binding protein 4)
- TOM1 (target of myb1 membrane trafficking protein)
- PANX3 (pannexin 3)
- SERPINB6 (serpin family B member 6)
- SUGP1 (SURP and G-patch domain containing 1)
- WDR5 (WD repeat domain 5)
- COL9A1 (collagen type IX alpha 1 chain)
- FMOD (fibromodulin)
- TNFRSF11B (TNF receptor superfamily member 11b)
- TRPC4AP (transient receptor potential cation channel subfamily C member 4 associated protein)
- HMGN2 (high mobility group nucleosomal binding domain 2)
- TGFB1 (transforming growth factor beta 1)
- MTDH (metadherin)
- VHL (von Hippel-Lindau tumor suppressor)
- UBR1 (ubiquitin protein ligase E3 component n-recognin 1)
- RUNX2 (RUNX family transcription factor 2)
- MXD4 (MAX dimerization protein 4)
- TEAD2 (TEA domain transcription factor 2)
- MKKS (MKKS centrosomal shuttling protein)
- BMAL1 (basic helix-loop-helix ARNT like 1)
- GLI3 (GLI family zinc finger 3)
- NDUFAB1 (NADH:ubiquinone oxidoreductase subunit AB1)
- ZMYND10 (zinc finger MYND-type containing 10)
- REXO2 (RNA exonuclease 2)
- SOCS2 (suppressor of cytokine signaling 2)
- TBX4 (T-box transcription factor 4)
- ACP5 (acid phosphatase 5, tartrate resistant)
- GLI2 (GLI family zinc finger 2)
- MFF (mitochondrial fission factor)
- CCN6 (cellular communication network factor 6)
- FBLIM1 (filamin binding LIM protein 1)
- CDC5L (cell division cycle 5 like)
- TRPS1 (transcriptional repressor GATA binding 1)
- SHOX (SHOX homeobox)
- STAP2 (signal transducing adaptor family member 2)
- HINT1 (histidine triad nucleotide binding protein 1)
- EXT2 (exostosin glycosyltransferase 2)
- OVGP1 (oviductal glycoprotein 1)
- NCF4 (neutrophil cytosolic factor 4)
- IL17A (interleukin 17A)
- HRK (harakiri, BCL2 interacting protein)
- GREM1 (gremlin 1, DAN family BMP antagonist)
- ATF4 (activating transcription factor 4)
- MMP9 (matrix metallopeptidase 9)
- BMP6 (bone morphogenetic protein 6)
- SMAD4 (SMAD family member 4)
- INS (insulin)
- TFDP3 (transcription factor Dp family member 3)
- SPTA1 (spectrin alpha, erythrocytic 1)
- CNMD (chondromodulin)
- CSF1 (colony stimulating factor 1)
- HIF1A (hypoxia inducible factor 1 subunit alpha)
- BMPR1B (bone morphogenetic protein receptor type 1B)
- MMP16 (matrix metallopeptidase 16)
- SLC26A2 (solute carrier family 26 member 2)
- TGFB2 (transforming growth factor beta 2)
- DHCR24 (24-dehydrocholesterol reductase)
- SLC1A6 (solute carrier family 1 member 6)
- GNAS (GNAS complex locus)
- SLC1A1 (solute carrier family 1 member 1)
- TGFBR1 (transforming growth factor beta receptor 1)
- DCSTAMP (dendrocyte expressed seven transmembrane protein)
- IGFBP5 (insulin like growth factor binding protein 5)
- SPP1 (secreted phosphoprotein 1)
- FGF23 (fibroblast growth factor 23)
- OMD (osteomodulin)
- HHAT (hedgehog acyltransferase)
- CALCA (calcitonin related polypeptide alpha)
- MEPE (matrix extracellular phosphoglycoprotein)
- MOGS (mannosyl-oligosaccharide glucosidase)
- SULT2B1 (sulfotransferase family 2B member 1)
- FLNB (filamin B)
- TNC (tenascin C)
- IBSP (integrin binding sialoprotein)
- RRM2 (ribonucleotide reductase regulatory subunit M2)
- DMRTA1 (DMRT like family A1)
- PIN1 (peptidylprolyl cis/trans isomerase, NIMA-interacting 1)
- NMS (neuromedin S)
- CLEC3B (C-type lectin domain family 3 member B)
- BMP4 (bone morphogenetic protein 4)
- CDAN1 (codanin 1)
- NONO (non-POU domain containing octamer binding)
- MLANA (melan-A)
- TRDN (triadin)
- TNFSF11 (TNF superfamily member 11)
- ALCAM (activated leukocyte cell adhesion molecule)
- AGAP2 (ArfGAP with GTPase domain, ankyrin repeat and PH domain 2)
- AKAP13 (A-kinase anchoring protein 13)
- TBX3 (T-box transcription factor 3)
- CTSH (cathepsin H)
- CPN1 (carboxypeptidase N subunit 1)
